# cellular response to hypoxia

Organism: Arabidopsis thaliana
Source: Gene Ontology annotations
Aspect: biological process
Evidence codes: HEP high-throughput expression pattern; IBA biological aspect of ancestor; IDA direct assay; IEP expression pattern; IMP mutant phenotype

Any process that results in a change in state or activity of a cell (in terms of movement, secretion, enzyme production, gene expression, etc.) as a result of a stimulus indicating lowered oxygen tension. Hypoxia, defined as a decline in O2 levels below normoxic levels of 20.8 - 20.95%, results in metabolic adaptation at both the cellular and organismal level.

Genes annotated directly (240):
- ACBP3: acts upstream of or within, HEP PMID:31519798
- ACR7: acts upstream of or within, HEP PMID:31519798
- ADH1: acts upstream of or within, HEP PMID:31519798
- AGC2-1: acts upstream of or within, HEP PMID:31519798
- AlaAT1: acts upstream of or within, HEP PMID:31519798
- ARI12: acts upstream of or within, IEP PMID:21398256
- ASP2: acts upstream of or within, HEP PMID:31519798
- AT-HSFB2B (winged-helix DNA-binding transcription factor family protein): acts upstream of or within, HEP PMID:31519798
- AT1G02360: acts upstream of or within, HEP PMID:31519798
- AT1G03220: acts upstream of or within, HEP PMID:31519798
- AT1G07135: acts upstream of or within, HEP PMID:31519798
- AT1G07400: acts upstream of or within, HEP PMID:31519798
- AT1G07870: acts upstream of or within, HEP PMID:31519798
- AT1G10140: acts upstream of or within, HEP PMID:31519798
- AT1G13360: acts upstream of or within, HEP PMID:31519798
- AT1G14200 (RING/U-box superfamily protein): acts upstream of or within, HEP PMID:31519798
- AT1G14550: acts upstream of or within, IEP PMID:21398256 | involved in, IBA
- AT1G15010: acts upstream of or within, HEP PMID:31519798
- AT1G18490: involved in, IDA PMID:29848548
- AT1G19020: acts upstream of or within, HEP PMID:31519798
- AT1G19530: acts upstream of or within, HEP PMID:31519798
- AT1G21550: acts upstream of or within, HEP PMID:31519798
- AT1G23710: acts upstream of or within, HEP PMID:31519798
- AT1G25550: acts upstream of or within, HEP PMID:31519798
- AT1G26270: acts upstream of or within, HEP PMID:31519798
- AT1G26380: acts upstream of or within, IEP PMID:21398256
- AT1G26410: acts upstream of or within, IEP PMID:21398256
- AT1G26800: acts upstream of or within, HEP PMID:31519798
- AT1G30720: acts upstream of or within, HEP PMID:31519798
- AT1G32928: acts upstream of or within, HEP PMID:31519798
- AT1G33055: acts upstream of or within, HEP PMID:31519798
- AT1G50740 (Transmembrane proteins 14C): acts upstream of or within, HEP PMID:31519798
- AT1G53620: acts upstream of or within, IEP PMID:21398256
- AT1G54050: acts upstream of or within, HEP PMID:31519798
- AT1G57630: acts upstream of or within, IEP PMID:21398256
- AT1G59660: acts upstream of or within, HEP PMID:31519798
- AT1G59860: acts upstream of or within, HEP PMID:31519798
- AT1G65490: acts upstream of or within, HEP PMID:31519798
- AT1G66080: acts upstream of or within, HEP PMID:31519798
- AT1G66090 (Disease resistance protein (TIR-NBS class)): acts upstream of or within, HEP PMID:31519798
- AT1G66180: acts upstream of or within, HEP PMID:31519798
- AT1G66880: acts upstream of or within, HEP PMID:31519798
- AT1G67360: acts upstream of or within, HEP PMID:31519798
- AT1G68620: acts upstream of or within, HEP PMID:31519798
- AT1G68670: acts upstream of or within, HEP PMID:31519798
- AT1G69890: acts upstream of or within, HEP PMID:31519798
- AT1G72430: acts upstream of or within, HEP PMID:31519798
- AT1G72900: acts upstream of or within, HEP PMID:31519798
- AT1G72910: acts upstream of or within, HEP PMID:31519798
- AT1G72920: acts upstream of or within, HEP PMID:31519798
- AT1G72940: acts upstream of or within, HEP PMID:31519798
- AT1G74940: acts upstream of or within, HEP PMID:31519798
- AT1G76600: acts upstream of or within, HEP PMID:31519798
- AT1G76640: acts upstream of or within, HEP PMID:31519798
- AT1G78070: acts upstream of or within, HEP PMID:31519798
- AT1G78850: acts upstream of or within, HEP PMID:31519798
- AT2G14247 (uncharacterized protein): acts upstream of or within, HEP PMID:31519798
- AT2G18670: acts upstream of or within, HEP PMID:31519798
- AT2G23270: acts upstream of or within, IEP PMID:21398256
- AT2G25735: acts upstream of or within, HEP PMID:31519798
- AT2G26190 (calmodulin-binding family protein): acts upstream of or within, HEP PMID:31519798
- AT2G32200: acts upstream of or within, HEP PMID:31519798
- AT2G32210: acts upstream of or within, HEP PMID:31519798
- AT2G33585: acts upstream of or within, HEP PMID:31519798
- AT2G36220: acts upstream of or within, HEP PMID:31519798
- AT2G36580: acts upstream of or within, HEP PMID:31519798
- AT2G41090: acts upstream of or within, HEP PMID:31519798
- AT2G42670: involved in, IDA PMID:29848548
- AT2G44800 (2-oxoglutarate (2OG) and Fe(II)-dependent oxygenase superfamily protein): acts upstream of or within, IEP PMID:21398256
- AT3G02555: acts upstream of or within, HEP PMID:31519798
- AT3G03270: acts upstream of or within, HEP PMID:31519798
- AT3G03280: acts upstream of or within, HEP PMID:31519798
- AT3G03670: acts upstream of or within, IEP PMID:21398256
- AT3G04640: acts upstream of or within, HEP PMID:31519798
- AT3G06435: acts upstream of or within, HEP PMID:31519798
- AT3G07350: acts upstream of or within, HEP PMID:31519798
- AT3G10020: acts upstream of or within, HEP PMID:31519798
- AT3G10040: acts upstream of or within, HEP PMID:31519798
- AT3G13310: acts upstream of or within, HEP PMID:31519798
- AT3G14100: acts upstream of or within, IDA PMID:24469793
- AT3G22550: acts upstream of or within, HEP PMID:31519798
- AT3G23170: acts upstream of or within, HEP PMID:31519798
- AT3G24715: acts upstream of or within, IMP PMID:27641502
- AT3G27220 (Galactose oxidase/kelch repeat superfamily protein): acts upstream of or within, HEP PMID:31519798
- AT3G46080: acts upstream of or within, HEP PMID:31519798
- AT3G52800: acts upstream of or within, HEP PMID:31519798
- AT3G55790: acts upstream of or within, IEP PMID:21398256
- AT3G56880 (VQ motif-containing protein): acts upstream of or within, HEP PMID:31519798
- AT3G58670: involved in, IDA PMID:29848548
- AT3G60520: acts upstream of or within, HEP PMID:31519798
- AT4G10265: acts upstream of or within, HEP PMID:31519798
- AT4G19520 (disease resistance protein (TIR-NBS-LRR class) family): acts upstream of or within, IEP PMID:21398256
- AT4G19880: acts upstream of or within, HEP PMID:31519798
- AT4G20860: acts upstream of or within, HEP PMID:31519798
- AT4G24110: acts upstream of or within, HEP PMID:31519798
- AT4G24160: acts upstream of or within, HEP PMID:31519798
- AT4G27280: acts upstream of or within, HEP PMID:31519798
- AT4G27450: acts upstream of or within, HEP PMID:31519798
- AT4G27657: acts upstream of or within, HEP PMID:31519798
- AT4G29780: acts upstream of or within, HEP PMID:31519798
- AT4G30370: acts upstream of or within, HEP PMID:31519798
- AT4G30380: acts upstream of or within, IEP PMID:21398256; HEP PMID:31519798
- AT4G32480 (sugar phosphate exchanger, putative (DUF506)): acts upstream of or within, HEP PMID:31519798
- AT4G33070: acts upstream of or within, HEP PMID:31519798
- AT4G33560: acts upstream of or within, HEP PMID:31519798
- AT4G34150 (Calcium-dependent lipid-binding (CaLB domain) family protein): acts upstream of or within, HEP PMID:31519798
- AT4G37710: acts upstream of or within, IEP PMID:21398256
- AT5G03380: acts upstream of or within, HEP PMID:31519798
- AT5G15120: acts upstream of or within, HEP PMID:31519798
- AT5G19120: acts upstream of or within, HEP PMID:31519798
- AT5G19230: acts upstream of or within, HEP PMID:31519798
- AT5G19240: acts upstream of or within, HEP PMID:31519798
- AT5G20790: acts upstream of or within, HEP PMID:31519798
- AT5G35735: acts upstream of or within, HEP PMID:31519798
- AT5G37670: acts upstream of or within, HEP PMID:31519798
- AT5G39890: acts upstream of or within, HEP PMID:31519798
- AT5G42050: acts upstream of or within, HEP PMID:31519798
- AT5G42200: acts upstream of or within, HEP PMID:31519798
- AT5G44730: acts upstream of or within, HEP PMID:31519798
- AT5G45630: acts upstream of or within, HEP PMID:31519798
- AT5G47060: acts upstream of or within, HEP PMID:31519798
- AT5G54940: acts upstream of or within, HEP PMID:31519798
- AT5G57510: acts upstream of or within, IEP PMID:21398256
- AT5G58120: acts upstream of or within, HEP PMID:31519798
- AT5G63130: acts upstream of or within, HEP PMID:31519798
- AT5G65207 (uncharacterized protein): acts upstream of or within, HEP PMID:31519798
- AT5G66650: acts upstream of or within, HEP PMID:31519798
- AT5G66985: acts upstream of or within, HEP PMID:31519798
- ATAF1: acts upstream of or within, HEP PMID:31519798
- ATHSP22.0: acts upstream of or within, HEP PMID:31519798
- AUF2: acts upstream of or within, HEP PMID:31519798
- BBX29: acts upstream of or within, HEP PMID:31519798
- BCB: acts upstream of or within, HEP PMID:31519798
- BPS3: acts upstream of or within, HEP PMID:31519798
- BTS: acts upstream of or within, HEP PMID:31519798
- CAMBP25: acts upstream of or within, HEP PMID:31519798
- CBP60G: acts upstream of or within, IEP PMID:21398256
- CBSX5: acts upstream of or within, HEP PMID:31519798
- CML37: acts upstream of or within, HEP PMID:31519798
- CML38: acts upstream of or within, HEP PMID:31519798
- CNI1: acts upstream of or within, HEP PMID:31519798
- CRL1: acts upstream of or within, HEP PMID:31519798
- CYP707A3 (cytochrome P450, family 707, subfamily A, polypeptide 3): acts upstream of or within, HEP PMID:31519798
- CYP81F2: acts upstream of or within, IEP PMID:21398256
- CYP82C2 (cytochrome P450, family 82, subfamily C, polypeptide 2): acts upstream of or within, IEP PMID:21398256
- CZF1: acts upstream of or within, HEP PMID:31519798
- DIC2: acts upstream of or within, HEP PMID:31519798
- DIN10: acts upstream of or within, HEP PMID:31519798
- DMR6: acts upstream of or within, HEP PMID:31519798
- DOGT1: acts upstream of or within, HEP PMID:31519798
- DREB2A: acts upstream of or within, HEP PMID:31519798
- EBP: involved in, IBA
- ERD15: acts upstream of or within, HEP PMID:31519798
- ERD5: acts upstream of or within, HEP PMID:31519798
- ERF4: acts upstream of or within, HEP PMID:31519798
- ERF71: acts upstream of or within, HEP PMID:31519798 | involved in, IBA
- ERF73: acts upstream of or within, IEP PMID:21398256 | involved in, IMP PMID:24728113; IMP PMID:32977426; IBA
- ETR2 (Signal transduction histidine kinase, hybrid-type, ethylene sensor): acts upstream of or within, HEP PMID:31519798
- EXL2: acts upstream of or within, HEP PMID:31519798
- FBA6 (Aldolase superfamily protein): acts upstream of or within, HEP PMID:31519798
- FBS1: acts upstream of or within, HEP PMID:31519798
- FLOT1 (SPFH/Band 7/PHB domain-containing membrane-associated protein family): acts upstream of or within, IEP PMID:21398256
- FMO1: acts upstream of or within, IEP PMID:21398256
- FTM1: acts upstream of or within, HEP PMID:31519798
- GA2OX2: acts upstream of or within, HEP PMID:31519798
- GAE1: acts upstream of or within, HEP PMID:31519798
- GDPD2: acts upstream of or within, HEP PMID:31519798
- GID1A: acts upstream of or within, HEP PMID:31519798
- GILP: acts upstream of or within, HEP PMID:31519798
- GSTF8: acts upstream of or within, HEP PMID:31519798
- HB1: acts upstream of or within, HEP PMID:31519798
- HRS1: acts upstream of or within, HEP PMID:31519798
- HSFA2: acts upstream of or within, IEP PMID:21398256; HEP PMID:31519798
- HSP101: acts upstream of or within, HEP PMID:31519798
- HSP17.4: acts upstream of or within, HEP PMID:31519798
- HSP17.6A: acts upstream of or within, HEP PMID:31519798
- HSP17.6II: acts upstream of or within, HEP PMID:31519798
- HSPRO2: acts upstream of or within, HEP PMID:31519798
- LBD41: acts upstream of or within, HEP PMID:31519798
- MAPKKK13: acts upstream of or within, HEP PMID:31519798
- MBF1C: acts upstream of or within, HEP PMID:31519798
- MEE14: acts upstream of or within, HEP PMID:31519798
- MES10: acts upstream of or within, HEP PMID:31519798
- MKK9: acts upstream of or within, HEP PMID:31519798
- NAC102: acts upstream of or within, HEP PMID:31519798
- NHL3: acts upstream of or within, HEP PMID:31519798
- NUDT4: acts upstream of or within, HEP PMID:31519798
- NUDT7: acts upstream of or within, HEP PMID:31519798
- OPR1: acts upstream of or within, HEP PMID:31519798
- PAP1: acts upstream of or within, HEP PMID:31519798
- PBP1: acts upstream of or within, HEP PMID:31519798
- PBS3: acts upstream of or within, IEP PMID:21398256
- PDC2: acts upstream of or within, HEP PMID:31519798
- PER4: acts upstream of or within, IEP PMID:21398256 | involved in, IBA
- PERK9: acts upstream of or within, HEP PMID:31519798
- PFK3: acts upstream of or within, HEP PMID:31519798
- PHI-1: acts upstream of or within, HEP PMID:31519798
- PI4K GAMMA 4: acts upstream of or within, HEP PMID:31519798
- PLA2A (phospholipase A 2A): acts upstream of or within, IEP PMID:21398256
- PME1: acts upstream of or within, HEP PMID:31519798
- PP2-A11 (phloem protein 2-A11): acts upstream of or within, HEP PMID:31519798
- PROPEP3: acts upstream of or within, IEP PMID:21398256
- PS2: acts upstream of or within, HEP PMID:31519798
- PSK4: acts upstream of or within, HEP PMID:31519798
- RAV1: acts upstream of or within, HEP PMID:31519798
- RAV2: acts upstream of or within, HEP PMID:31519798
- RBOHD: acts upstream of or within, HEP PMID:31519798
- RHA2B: acts upstream of or within, HEP PMID:31519798
- RHL41: acts upstream of or within, HEP PMID:31519798
- RMA3: acts upstream of or within, HEP PMID:31519798
- RTFL12: acts upstream of or within, HEP PMID:31519798
- S6K2: acts upstream of or within, HEP PMID:31519798
- SCL13: acts upstream of or within, HEP PMID:31519798
- SERK4: acts upstream of or within, HEP PMID:31519798
- SGT1A: acts upstream of or within, HEP PMID:31519798
- SPX1 (SPX domain-containing protein 1): acts upstream of or within, HEP PMID:31519798
- SPX2: acts upstream of or within, HEP PMID:31519798
- SRC2: acts upstream of or within, HEP PMID:31519798
- SRG3: acts upstream of or within, HEP PMID:31519798
- SRO4: acts upstream of or within, HEP PMID:31519798
- SRO5 (uncharacterized protein): acts upstream of or within, HEP PMID:31519798
- STY46: acts upstream of or within, HEP PMID:31519798
- STZ: acts upstream of or within, HEP PMID:31519798
- SUS1: acts upstream of or within, HEP PMID:31519798
- SUS4 (sucrose synthase 4): acts upstream of or within, HEP PMID:31519798
- SZF1: acts upstream of or within, HEP PMID:31519798
- TCH3: acts upstream of or within, HEP PMID:31519798
- TCH4: acts upstream of or within, HEP PMID:31519798
- TEM1: acts upstream of or within, HEP PMID:31519798
- TIL: acts upstream of or within, HEP PMID:31519798
- TIP: acts upstream of or within, HEP PMID:31519798
- UCP5: acts upstream of or within, HEP PMID:31519798
- UGT73B3 (UDP-glucosyl transferase 73B3): acts upstream of or within, HEP PMID:31519798
- UKL3: acts upstream of or within, HEP PMID:31519798
- WRKY22: acts upstream of or within, HEP PMID:31519798
- WRKY46: acts upstream of or within, HEP PMID:31519798
- WRKY70: acts upstream of or within, HEP PMID:31519798
- XTH18: acts upstream of or within, HEP PMID:31519798
- ZAT6: acts upstream of or within, HEP PMID:31519798
- ZAT7: acts upstream of or within, HEP PMID:31519798

Identifier: GO:0071456
Synonyms: cellular response to hypoxic stress; cellular response to lowered oxygen tension
Parent terms: is a response to hypoxia; is a cellular response to stress; is a cellular response to decreased oxygen levels
